Organism: Homo sapiens
Source: GenCC gene-disease validity submissions

Genes (1):
- GDAP1 (ganglioside induced differentiation associated protein 1): strong (autosomal dominant, Labcorp Genetics (formerly Invitae)) PMID:606598 PMID:8268915; supportive (autosomal recessive, Orphanet) PMID:20301462; strong (autosomal dominant, PanelApp Australia) PMID:11743580 PMID:16172208

Disease: Charcot-Marie-Tooth disease axonal type 2K
Identifier: MONDO:0011916
